Organism: Homo sapiens
Source: Enrichr library Rummagene transcription factors
Set type: gene sets mined from supplementary tables of open-access papers
Resource: https://rummagene.com/

Genes (19):
- HSPH1 (heat shock protein family H (Hsp110) member 1)
- FH (fumarate hydratase)
- MAP2K2 (mitogen-activated protein kinase kinase 2)
- ROS1 (ROS proto-oncogene 1, receptor tyrosine kinase)
- BCOR (BCL6 corepressor)
- JAK3 (Janus kinase 3)
- CBL (Cbl proto-oncogene)
- CDKN2A (cyclin dependent kinase inhibitor 2A)
- NF2 (NF2, moesin-ezrin-radixin like (MERLIN) tumor suppressor)
- SMO (smoothened, frizzled class receptor)
- FANCA (FA complementation group A)
- PAX5 (paired box 5)
- ZNF2 (zinc finger protein 2)
- EPCAM (epithelial cell adhesion molecule)
- GNAQ (G protein subunit alpha q)
- MLH1 (mutL homolog 1)
- DAXX (death domain associated protein)
- TP53 (tumor protein p53)
- PRDM1 (PR/SET domain 1)

Gene list: PMC10134333-CAM4-12-8445-s002.docx-0-AR AR
Study: PMC10134333
